Gene list: Regulation of Leukocyte Adhesion to Vascular Endothelial Cell (GO:1904994)
Species: Homo sapiens
Database: Enrichr library GO Biological Process 2026
Set type: genes annotated to a Gene Ontology biological process
Resource: http://www.geneontology.org/

Genes (13):
ETS1, FUT7, FUT9, IL6, IRAK1, ITGB2, MDK, NFAT5, RELA, RHOA, TNF, TRAF6, ZDHHC21
